Organism: Homo sapiens
Source: DGIdb

Targets (9):
- CLK2 (CDC like kinase 2): inhibitor; GuideToPharmacology
- DYRK3 (dual specificity tyrosine phosphorylation regulated kinase 3): inhibitor; GuideToPharmacology
- LRRK2 (leucine rich repeat kinase 2): inhibitor; GuideToPharmacology
- LTK (leukocyte receptor tyrosine kinase): inhibitor; GuideToPharmacology
- MAPK10 (mitogen-activated protein kinase 10): inhibitor; GuideToPharmacology
- MAPK8 (mitogen-activated protein kinase 8): inhibitor; GuideToPharmacology
- MAPK9 (mitogen-activated protein kinase 9): inhibitor; GuideToPharmacology
- TSSK1B (testis specific serine kinase 1B): inhibitor; GuideToPharmacology
- TTK (TTK protein kinase): inhibitor; GuideToPharmacology

Compound: COMPOUND 20 [PMID: 30998356]
